# hsa-miR-1297

Organism: Homo sapiens
Source: DIANA-TarBase v9

Targets supported by Chimeric fragments (26):
- SLC19A2 (solute carrier family 19 member 2)
- CCDC47 (coiled-coil domain containing 47)
- SESN3 (sestrin 3)
- VANGL2 (VANGL planar cell polarity protein 2)
- ATP5F1C (ATP synthase F1 subunit gamma)
- METAP2 (methionyl aminopeptidase 2)
- TRMT10A (tRNA methyltransferase 10A)
- ZBTB18 (zinc finger and BTB domain containing 18)
- SERBP1 (SERPINE1 mRNA binding protein 1)
- FAM168B (family with sequence similarity 168 member B)
- CDC7 (cell division cycle 7)
- USP37 (ubiquitin specific peptidase 37)
- YWHAG (tyrosine 3-monooxygenase/tryptophan 5-monooxygenase activation protein gamma)
- RFK (riboflavin kinase)
- EPB41L3 (erythrocyte membrane protein band 4.1 like 3)
- MYO9A (myosin IXA)
- ZBTB37 (zinc finger and BTB domain containing 37)
- KCMF1 (potassium channel modulatory factor 1)
- USP3 (ubiquitin specific peptidase 3)
- MCL1 (MCL1 apoptosis regulator, BCL2 family member)
- PIK3R1 (phosphoinositide-3-kinase regulatory subunit 1)
- FBXO3 (F-box protein 3)
- CHSY1 (chondroitin sulfate synthase 1)
- BBX (BBX high mobility group box domain containing)
- RTN3 (reticulon 3)
- KLF5 (KLF transcription factor 5)

Targets supported by Chimeric fragments, PAR-CLIP (13):
- ASNS (asparagine synthetase (glutamine-hydrolyzing))
- TFAM (transcription factor A, mitochondrial)
- GAN (gigaxonin)
- FLVCR1 (FLVCR choline and heme transporter 1)
- KLHL24 (kelch like family member 24)
- PMAIP1 (phorbol-12-myristate-13-acetate-induced protein 1)
- ATPAF1 (ATP synthase mitochondrial F1 complex assembly factor 1)
- SACS (sacsin molecular chaperone)
- ADM (adrenomedullin)
- FZD5 (frizzled class receptor 5)
- KLHL15 (kelch like family member 15)
- MAT2A (methionine adenosyltransferase 2A)
- HOXA9 (homeobox A9)

Targets supported by PAR-CLIP (246):
ABHD17C, ACOT8, ACSL3, AGPAT3, ARAF, ARHGAP19, ARK2N, ARL6IP5, ARL6IP6, ASPM, ATXN1L, ATXN7L3B, B3GNT2, BCL7B, BHLHE40, BLOC1S2, BMP2K, BTBD3, C5orf24, C6orf120, CACNB4, CAPN15, CARD10, CARM1, CCNA2,
CCND2, CCNE1, CCT2, CD164, CDH2, CDIPT, CDS1, CELF1, CENPH, CEP120, CEP97, CERS6, CERT1, CHAC1, CLCN3, CPOX, CREBBP, CREBL2, CREBRF, CREBZF, CUL2, DBNDD2, DCUN1D3, DENND5B, DIAPH3,
DNAJA1, DNAJC11, DSG2, E2F7, EEF2, EID2, EIF3E, EIF4A3, EIF4G2, EIF5A, ELOA, EPC2, EPHA7, ERLIN1, EZR, FAABTP, FAM8A1, FANCF, FAT1, FBXO28, FRAT2, FXR1, GGNBP2, GMDS, GMFB,
GOLT1B, GPATCH8, GTF2A1, GTF3C2, H1-0, H2AX, H2BC21, H3-3B, HAPSTR1, HARS1, HMGA1, HNRNPAB, HNRNPK, HOXA11, HSPA8, HUWE1, INTS14, IRF2BP2, JARID2, KCNJ15, KCNK1, KCTD12, KCTD6, KDELR2, KLF3,
KMT2C, KPNA6, LBR, LCOR, LIN28B, LMF2, LRPPRC, LSM14A, MAMLD1, MAP1B, MARCHF7, MCRIP1, MDM2, MED28, MED29, MEPCE, MGAT4A, MOB3A, MRPS2, MTMR4, MYLIP, NABP1, NACC1, NAP1L1, NARS1,
NFE2L2, NOL11, NUDT19, NUP155, OCLN, OTUD3, OTUD6B, PABPN1, PACC1, PAXBP1, PCDHA10, PCNA, PDE12, PHAF1, PIM1, PKM, POLR3G, PPP1R15B, PPP2CA, PPP3R1, PRKAA1, PROK2, PROSER1, PSD3, PSMD14,
PTP4A2, QSER1, RAB21, RANBP6, RBM12, RBM3, REEP4, RICTOR, RNF103, RNF38, RO60, RPL23, RPL9, RPLP0, RSRC2, RYBP, SASH1, SENP5, SF3B3, SFXN1, SGMS2, SIAH2, SKIL, SLC15A4, SLC25A36,
SLC30A7, SLC36A4, SLC41A1, SLC5A3, SLC7A11, SLC7A2, SMC3, SMG9, SMIM13, SNX19, SOCS6, SP3, SPATS2, SRRM2, SRRT, SRSF2, SRSF6, SSH2, STK35, STX16, SYNCRIP, TAF13, TET3, TIMCC, TLK1,
TMCC1, TMED4, TMPO, TNPO1, TNRC6A, TNRC6C, TOB2, TOR1AIP1, TPX2, TRAK1, TSHZ3, TSLIG3B, TSPYL1, TUBA1B, UBE2D1, UBE2D3, UBE2K, UBE3C, UBN2, UBR7, UHMK1, URB2, USP1, USP8, VDAC1,
WDR3, XIAP, YIPF4, YTHDF3, ZBED4, ZBTB11, ZDHHC18, ZFP82, ZIC5, ZIK1, ZNF200, ZNF367, ZNF410, ZNF426, ZNF460, ZNF462, ZNF678, ZNF689, ZNF703, ZNF711, ZNHIT6
